Organism: Homo sapiens
Source: ChEA3 tissue library, colon
Content: genes co-expressed with the factor in samples of this tissue

Co-expressed genes (300):
CAPZB ARPC2 SELENOS VASP BLNK TXNDC11 LPAR5 RARRES2 PPIB CRACDL MARK2 MON1B IKBKB BATF2 IL15RA AIF1 LPCAT4 SLC10A7 CTSO HLA-F RWDD3 MGST2 ADPGK ADTRP IL2RG
PRIMPOL EIF1 GPR108 MPC1 LOC102724594 ETFDH GGT6 IGKV1-27 PLSCR1 TRIM21 HMGN5 SPTSSA UBA7 TMEM238L TLDC2 RNF130 SPDEF CD79A SLC49A3 ADAMDEC1 ZFP3 SIK3 HECTD3 ABI3 VAMP8
PPWD1 TAPBPL MZB1 LHPP FMOD RABAC1 SMPDL3A CRBN COX7A2 SH3BP1 SLC25A20 HERPUD2 IGKV3-11 MUC1 TSPAN7 TPD52 SEL1L3 TCIRG1 PLBD1 ISCU TNFRSF14 SRPRA RIOK3 MEF2D NCK1
RAB8A PLA2G10 RPL36AL GABARAP C11orf24 CMPK1 LMBRD1 ALKAL2 ACBD3 TMPRSS4 PSME1 CTBS DEDD MBD1 PYCARD CTSS VPS37B LRRFIP2 CIB1 BCL3 SP2 MYL6 IRAG2 RP11-1021N1.1 CD40
FUT3 AGK TUBAL3 GFRA3 IGHV4-39 IGKV1-17 TYROBP NDRG2 SEC11C CD163L1 PTPN18 TIMM10B KIAA0513 TOR3A PTGER2 CLCA4 CCDC107 WASL CHMP2B PPIC TCEAL9 IL1R2 KRABD1 MINDY1 OCEL1
PABPN1 UBA3 HIC1 SEMA6D HPGDS C1orf54 ARV1 PSMB10 PIP4P2 DHRS7 GLRX ERICH1 MAP10 MEI1 SMIM22 DTX2P1 ATG4A SIGIRR MYD88 IRAK4 MARCKS SLC27A3 FKBP7 SERPINB8 ISG20
R3HCC1L SDCBP2 FCER1G MAIP1 IL10RB RMDN2 CPNE5 TFF3 KRTCAP2 C11orf52 CDA NOXO1 TRAV8-2 IGKV1-33 MTIF3 ZSWIM4 LTC4S POLR3GL MTCO1P15 NUDT12 CNPPD1 CRELD2 CD27 RP11-599B13.6 TMEM131L
SDF2L1 LXN SMIM43 STX16 CCL8 RAB27A FAM120AOS CTSK CFDP1 TCEA3 ST3GAL4 BOLA2B UBE2F TMEM127 RAP1A MSL3 TNFSF10 RAD52 ATP5PO THOC7 GIMAP1 DHRS7B IL9R TMED9 MVP
WASHC3 FAAH HRCT1 CD38 POLD4 MS4A4A ITM2A FAM174A IL32 SIT1 SLC26A6 NXPE2 SDR39U1 TPM3P1 PEX11G C3AR1 OCIAD2 POLE4 ABCC6P1 IGKV6D-21 BCKDHA NCSTN GAPDHP2 IL31RA DERL3
CLYBL UQCR10 XXBAC-BPG181M17.5 NOG TMEM176B CCL28 FRMD1 ACAA2 RNF181 RNASEL SLC66A3 CKLF C5orf15 TAB1 TTC13 RAB19 FUCA1 IKBKG RELCH IGFALS BTNL3 NAAA PTGS1 IFFO1 IGKV3-20
NUDT8 ZBTB49 KRT84 CTSC ELAPOR1 KRT8P43 GOLGA5 DPP3 CASP9 CCL11 PBLD CES2 BST2 PNPLA7 CXCR3 SSR4 WDR48 C1QTNF12 TMEM126A LRPAP1 RRAS PTPN23 SYVN1 TMX2-CTNND1 ZFP91-CNTF
CD58 SIGLEC7 RAB11B DELE1 APOL3 RP5-862P8.3 COX16 ATG5 GAPDHP63 GDPD2 TIGIT SLAMF1 RAB6A ACOX3 ZBP1 TMEM11 OAF DNASE1L3 LNX1 IDH3A RP3-369A17.6 LGALS9 MFSD6L FOXS1 ELMO3

Transcription factor: MBD2 (methyl-CpG binding domain protein 2)
